# regulation of secretion

Organism: Homo sapiens
Source: Harmonizome dataset GO Biological Process Annotations 2015
Set type: biological process

Any process that modulates the frequency, rate or extent of the controlled release of a substance from a cell or a tissue. (Gene Ontology, GO_0051046)

Genes (615):
AACS, ABCC8, ABL1, ABL2, ABR, ACHE, ACSL3, ACVR1C, ADA, ADAM8, ADAM9, ADCYAP1, ADIPOQ, ADORA1, ADORA2B, ADORA3, ADRA2A, ADRA2B, ADRA2C, ADRB1, AGT, AGTR1, AGTR2, AIM2, AKAP5,
ALOX12B, ALOX15B, ANG, ANGPT1, ANKRD1, ANXA1, ANXA4, AP1G1, APOA1, APOA2, AQP1, ARFIP1, ARRB1, ATG5, ATG7, ATP6AP1, AVP, AVPR1A, AVPR2, B4GALT1, BAD, BANK1, BCR, BLK, BMAL1,
BMP6, BMP8A, BRAF, BRSK2, BTN2A2, C1QTNF1, C1QTNF12, C1QTNF3, C2CD2L, C2CD4A, C2CD4B, C5, C5AR2, CACNA1A, CACNA1C, CACNA1D, CACNA1E, CACNA1G, CACNA1H, CACNA2D2, CADM1, CADPS2, CAMK2A, CAPN10, CARD8,
CARMIL2, CARTPT, CASP1, CASP5, CCKAR, CCL19, CCL3, CCL5, CCR2, CCR7, CD14, CD2, CD274, CD276, CD300A, CD34, CD38, CD40, CD40LG, CD58, CD74, CDK16, CDK5, CDK5R2, CHD7,
CHGA, CHIA, CHMP2A, CHMP6, CHRM3, CHRNA3, CHRNA4, CHRNA6, CHRNB2, CHRNB4, CIDEA, CLEC4E, CLEC5A, CLEC6A, CLEC9A, CLOCK, CLTRN, CNR1, COMT, CORIN, CPB2, CPLANE2, CPLX1, CPLX2, CPLX3,
CPLX4, CPT1A, CREB1, CRH, CRHBP, CRHR1, CRISP1, CRP, CRTAM, CRY1, CSF1R, CSN2, CXCL12, CYBA, CYP4A11, CYP4F2, DNAJC1, DNM1L, DOC2A, DOC2B, DPH3, DPYSL2, DRD2, DRD3, DRD4,
DTNBP1, EDN1, EDN3, EDNRB, EFNA5, EGF, ENSA, EPHA5, ERBB3, ERP29, F2R, F2RL1, FAM3D, FCER1A, FCER1G, FCN1, FER, FERRY3, FES, FFAR1, FFAR2, FFAR3, FFAR4, FGA, FGB,
FGF10, FGF23, FGG, FGR, FKBP1B, FOXA2, FOXF1, FOXP1, FOXP3, G6PC2, GAB2, GAL, GALR1, GAS6, GATA3, GCG, GCK, GDF9, GDNF, GHRH, GHRHR, GHRL, GHSR, GIP, GIPR,
GJA1, GJA5, GLMN, GLP1R, GLRA1, GLUD1, GLUL, GOLPH3, GOLPH3L, GPAM, GPER1, GPLD1, GPR68, GRIK1, GRIK5, GRK2, GRM7, HADH, HAP1, HCAR2, HCRT, HGS, HIF1A, HLA-E, HMGCR,
HMOX1, HNF4A, HRH3, HTR1A, HTR1B, HTR2A, HTR2B, HTR2C, HTR6, HYAL2, IFNA2, IFNAR1, IFNG, IL10, IL11, IL13, IL1A, IL1B, IL1RAPL1, IL1RN, IL2, IL26, IL33, IL33R, IL36RN,
IL4R, IL5, IL6, ILDR1, INHA, INHBA, INHBB, INS, IQGAP1, IRF3, IRS1, IRS2, ISL1, ITPR1, ITPR2, ITPR3, JAK2, KCNA2, KCNA5, KCNB1, KCNC2, KCNC3, KCNC4, KCNG2, KCNJ11,
KCNMB4, KCNN4, KCNS3, KISS1R, KNG1, KRT20, LACRT, LAMP1, LEP, LGI3, LGR4, LIF, LILRB1, LRP5, LRRC32, LRRK2, LYN, MAOB, MAP2K6, MAPK9, MARCKS, MCU, MEF2C, MIDN, MIF,
MS4A2, MTNR1B, MYO18A, MYO6, MYRIP, NAPA, NCS1, NDUFAF2, NEUROD1, NF1, NGF, NHERF1, NKX3-1, NKX6-1, NLGN1, NLGN2, NLRP1, NLRP10, NLRP12, NLRP2, NLRP3, NLRP6, NMB, NMU, NOD2,
NOS2, NOTCH1, NPFF, NPHS1, NPPB, NPR1, NPVF, NPY2R, NPY5R, NR0B2, NR1D1, NR1H2, NR1H3, NRG1, NRXN1, NSF, NTRK2, OGA, OPRK1, OPRM1, OR51E2, OSM, OXCT1, OXT, OXTR,
P2RX4, P2RX7, P2RY1, P2RY12, P2RY2, P3H1, PAEP, PANX1, PASK, PAX6, PAX8, PCK2, PCLO, PCSK1, PDCD6IP, PDE3B, PDE8B, PDPK1, PDX1, PER2, PFKFB2, PFKL, PFKM, PFN2, PHPT1,
PIK3C3, PIM3, PINK1, PKDREJ, PLA2G10, PLA2G1B, PLA2G6, PLA2R1, PLB1, PLCB1, POFUT2, POMC, PPARD, PPIA, PPID, PPP3CA, PPP3CB, PRKACA, PRKACB, PRKACG, PRKAR1A, PRKAR1B, PRKAR2A, PRKAR2B, PRKCA,
PRKCE, PRKCZ, PRKN, PSMD9, PTGER4, PTPN11, PYCARD, PYDC1, RAB10, RAB11FIP1, RAB11FIP3, RAB11FIP5, RAB12, RAB15, RAB21, RAB26, RAB27A, RAB27B, RAB2B, RAB33B, RAB37, RAB3A, RAB3B, RAB3C, RAB3D,
RAB3GAP1, RAB40A, RAB40AL, RAB40B, RAB40C, RAB5A, RAB7A, RAB8A, RAB8B, RAB9A, RABGEF1, RALA, RALB, RAP1A, RAP1B, RAPGEF3, RAPGEF4, RASEF, RASL10B, RBP4, REST, RETN, RFX3, RFX6, RGCC,
RHBDD3, RHBDF1, RHBDF2, RIMS1, RIMS2, RIMS3, RIMS4, RPH3A, RPH3AL, RSAD2, RUNX1, S100A8, S100A9, SAA1, SCAMP5, SCG5, SCIN, SDC1, SDC4, SDCBP, SEC11A, SEC11C, SEC24A, SEPTIN5, SERGEF,
SERP1, SERPINA10, SFRP1, SGK1, SIDT2, SIRT4, SLC16A1, SLC25A4, SLC25A5, SLC25A6, SLC2A1, SLC2A2, SLC30A1, SLC30A8, SLC6A1, SLC8B1, SNAP25, SNCA, SNCAIP, SNCG, SNF8, SNX4, SNX6, SOX11, SOX4,
SPCS1, SPCS2, SPCS3, SPHK1, SPINK1, SPINK13, SPX, SRC, SREBF1, SRGN, SRI, SSC5D, SSTR3, SSTR5, STAM, STC1, STX1A, STX1B, STX4, STXBP1, STXBP2, STXBP3, STXBP4, STXBP5, STXBP5L,
STXBP6, SYBU, SYK, SYN1, SYT1, SYT10, SYT11, SYT12, SYT13, SYT14, SYT16, SYT17, SYT2, SYT3, SYT4, SYT5, SYT6, SYT7, SYT8, SYT9, SYTL1, SYTL2, SYTL3, SYTL4, SYTL5,
TAC1, TAC4, TACR1, TACR2, TARDBP, TC2N, TCF7L2, TEK, TFAP2B, TFF2, TGFB1, TGFB2, TGFB3, TLR1, TLR10, TLR2, TLR4, TLR5, TLR6, TLR8, TLR9, TMF1, TNF, TNFRSF11A, TNFRSF14,
TNFRSF21, TNFRSF4, TNFRSF9, TNFSF11, TNFSF15, TNFSF4, TRAF2, TRAF6, TRH, TRIM16, TRIM27, TRIM9, TRPV6, TSG101, TWIST1, UCN, UCN2, UCN3, UCP2, UNC13A, UNC13B, UNC13D, UQCC2, UTS2, UTS2R,
VAMP2, VAMP3, VAMP7, VAMP8, VEGFC, VPS4A, VPS4B, VTCN1, WNK4, WNT5A, XBP1, ZNF384, ZP2, ZP3, ZP4

Link: http://amigo.geneontology.org/amigo/term/GO:0051046
